Organism: Candida albicans SC5314
Source: Gene Ontology annotations
Aspect: molecular function
Evidence codes: IBA biological aspect of ancestor; IDA direct assay; IEA electronic annotation; IGI genetic interaction; ISS sequence or structural similarity

Genes annotated directly (5):
- CAALFM_C104640WA (triacylglycerol lipase): enables, IEA
- CAALFM_C700840CA: enables, IBA
- CDC14 (phosphoprotein phosphatase): enables, IGI with SGD:S000001924 PMID:11427967; IDA PMID:36876065; IEA
- PPS1 (Pps1p): enables, IEA; IBA
- YVH1: enables, IEA; ISS PMID:16000712; IBA

Further genes annotated to more specific terms (1):
- CPP1

GO term: protein tyrosine/serine/threonine phosphatase activity
Catalysis of the reactions: protein serine + H2O = protein serine + phosphate; protein threonine phosphate + H2O = protein threonine + phosphate; and protein tyrosine phosphate + H2O = protein tyrosine + phosphate.
Identifier: GO:0008138
Parent terms: is a phosphoprotein phosphatase activity
Child terms with annotated genes: MAP kinase tyrosine/serine/threonine phosphatase activity (1)
